# Hmmr

Organism: Mus musculus
Source: miEAA, miRTarBase mature

microRNAs (3):
- mmu-miR-470-5p
- mmu-miR-5106
- mmu-miR-3059-5p
